microRNA set: SLC18B1
Species: Homo sapiens
Database: miEAA, miRTarBase mature

microRNAs (9):
hsa-miR-4736, hsa-miR-4763-3p, hsa-miR-193b-3p, hsa-miR-31-5p, hsa-miR-6875-3p, hsa-miR-7150, hsa-miR-4742-5p, hsa-miR-1207-5p, hsa-miR-183-5p
